Organism: Escherichia coli K-12 MG1655
Source: iModulonDB, dataset modulome
Method: independent component analysis of an RNA expression compendium
Expression variance explained: 0.39%

Member genes:
- sufE (b1679): sulfur acceptor for SufS cysteine desulfurase [Function unknown]
- sufS (b1680): L-cysteine desulfurase [Coenzyme transport and metabolism]
- sufD (b1681): Fe-S cluster scaffold complex subunit SufD [Post-translational modification, protein turnover,and chaperones]
- sufC (b1682): Fe-S cluster scaffold complex subunit SufC [Inorganic ion transport and metabolism]
- sufB (b1683): Fe-S cluster scaffold complex subunit SufB [Post-translational modification, protein turnover,and chaperones]
- sufA (b1684): iron-sulfur cluster insertion protein SufA [Function unknown]
- bfr (b3336): bacterioferritin [Inorganic ion transport and metabolism]

iModulon: Suf System iModulon
Regulator: NsrR+IHF+IscR+OxyR+Fur+ppGpp
Function: Iron-sulfur cluster biosynthesis and insertion
Category: Metal Homeostasis
Overlap with the known regulon: precision 86%, recall 100%
